Phenotype: Absent respiratory ciliary axoneme radial spokes
Species: Homo sapiens
Database: Human Phenotype Ontology gene annotations
Description: Absence of the radial spokes of the axoneme of the respiratory cilium.
Identifier: HP:0012267
Parent terms: is a Abnormal respiratory motile cilium morphology

Genes with this phenotype in their diseases (1):
- RSPH3 (radial spoke head 3): primary ciliary dyskinesia 32 (OMIM:616481)
